Organism: Homo sapiens
Source: Enrichr library Rummagene kinases
Set type: gene sets mined from supplementary tables of open-access papers
Resource: https://rummagene.com/

Genes (12):
- BCL2L11 (BCL2 like 11)
- FURIN (furin, paired basic amino acid cleaving enzyme)
- IRF2BP2 (interferon regulatory factor 2 binding protein 2)
- LPGAT1 (lysophosphatidylglycerol acyltransferase 1)
- MPDZ (multiple PDZ domain crumbs cell polarity complex component)
- NHLH1 (nescient helix-loop-helix 1)
- RAPGEF1 (Rap guanine nucleotide exchange factor 1)
- SPTBN1 (spectrin beta, non-erythrocytic 1)
- TANC2 (tetratricopeptide repeat, ankyrin repeat and coiled-coil containing 2)
- TNRC6B (trinucleotide repeat containing adaptor 6B)
- VANGL1 (VANGL planar cell polarity protein 1)
- ZNF532 (zinc finger protein 532)

Gene set: PMC3369932-pgen.1002751.s015.pdf-0-PKN2 PKN2
Study: PMC3369932
